GOMF_STRUCTURAL_CONSTITUENT_OF_POSTSYNAPTIC_SPECIALIZATION
Mus musculus, MSigDB 2026.2.Mm, GO molecular function

structural constituent of postsynaptic specialization

Exact source: GO:0098879

Members (15):
Ctnnd2 Dlg1 Dlg2 Dlg3 Dlg4 Dlgap1 Git1 Magi2 Mpp2 Ppfia2 Rapsn Shank1 Shank2 Shank3 Tanc2
